Organism: Homo sapiens
Source: Harmonizome dataset GO Biological Process Annotations 2015
Set type: biological process

Genes (338):
MST1 SPATA31A6 CTSV ZNF35 BRDT PMCH KHDRBS3 PROK2 HTT TXNRD3 MAK ERCC1 SPATA31D3 NME5 SSTR1 TAF4B TUBD1 DNAJA1 BCL6 STYX CCNI AKAP9 CDK16 SPATA31A5 BCL2L11
ADGRG2 ARID4B TDRD1 SPATA31E1 SPATA31A7 ATRX HOXA9 SOX30 SPATA9 CYLC2 TP63 CREM TXNDC2 TDRD7 CCNA1 RAD23B HSF1 WIPF3 CETN2 PRDX4 YBX3 E2F1 TDRKH MOV10L1 ADAMTS2
OVOL1 HERPUD2 APOB STRA8 TYRO3 ZSCAN2 SLC22A16 SPMIP6 PTTG1 KRT9 MICAL2 PCYT1B SYCP1 ADAM29 HOXA11 ATAT1 SOHLH1 WFDC2 LGR4 PAIP2 TSNAX PRM2 ACE MAEL PAFAH1B3
TEX15 CLOCK RPL10L SPAG16 EIF5A2 TDRD9 GGNBP2 DDX4 CATSPERD BCL2L1 RNF151 GAL3ST1 PRSS42P MSH4 SPMAP2 NR2C2 KASH5 CABS1 SPAG9 DAZ1 PAX5 CREB3L4 CIMAP1A SLC9C1 SSTR3
TSPY8 GMCL1 RAD18 MAS1 ODF4 CHTF18 DZIP1 SPATA19 SLC2A14 PRDM9 TSPY2 SPAG11B FOXJ1 TEX19 HORMAD1 ATP1A4 TAF7L KATNAL1 UTP14C MERTK DNMT3A MLH1 TESK1 H1-6 NLRP14
SPATA20 SCMH1 SPATA24 HERC4 ADCYAP1R1 YY1 CCNB1 BIK PGM3 SPATA25 ACSBG2 CCIN RAD51C DAZ2 NANOS2 MEI4 BCL2L2 WDR33 M1AP NME8 CTSH NOTCH1 TESMIN RBP4 SUN5
SGPL1 DMRT1 ARID4A H2AX CATSPERB DMC1 INSL3 PHC2 ADAM28 BRD2 CATSPER2 SPO11 INPP5B TRIM27 HERC2 BOLL BCAP31 ROPN1B AK7 CNR1 CADM1 PIWIL3 SIAH1 TDRD12 SBF1
ALKBH5 GAMT SPATA6 CYP26B1 XRN2 SYCE3 JAG2 DPCD MYCBP PLEKHA1 SPA17 TSSK4 CELF3 GGN DRC7 MEA1 CDYL ADCY10 CLDN11 FANCF TDRD6 DEFB118 SERPINA5 YBX2 CATSPERZ
TXNDC8 TSPY4 GATA4 GGT1 IGF2R TESK2 TBATA SOX8 CIT ASPM CCT6B CDC25C TNP2 SPATA32 RACGAP1 CEP131 TCFL5 FSTL3 NR0B1 SPEF2 AZIN2 CALR BRCA2 ZGLP1 TSNAXIP1
ADAM18 PRM1 NDC1 CIP2A FOXA3 NDRG3 RBMY1B AKAP14 B4GALNT1 RAD21L1 SLCO4C1 ACVR2A DUSP13B SSTR2 VIPAS39 VCX PIWIL2 MORC1 DAZ3 SOX17 AXL DAZL USP42 SPAG4 IFT81
ROS1 MEIG1 ASZ1 PCDHGA9 PRKAG1 CATSPER1 DNAH9 FSHR BAG6 MYCBPAP ING2 ODF1 PCDHGA4 SIRT1 NANOS3 ZNF541 SPATA31D1 UBR2 KIT ACOX1 CALR3 RARA KDM2B NPAP1 HSF2
NR6A1 DAZAP1 HSF2BP ZFP41 BMAL1 RGS2 SPATA31D4 LIMK2 UBE2B SOD1 RNF114 DNMT3L GLI1 SFMBT1 SKIL CATSPERG H1-1 SETX PATZ1 SPATA31C2 PXT1 BCL2L10 DAZ4 IMMP2L DIAPH3
RUVBL1 FAM50A ADIG ZNF296 AFG2A CRTAP PRSS21 SPATA31A3 USP9Y SPATA16 CYLC1 BIRC3 TSGA10 PGAM2 SPATA31C1 PIAS1 RPL39L SPATA2 DEDD HOXA10 LHCGR CNBD2 PIWIL4 ASF1B TRIP13
TDRP WDR48 OAZ3 TBP PRKACG FKBP6 TCP11 ELL3 SOX9 OR7C1 PAFAH1B2 REC8 TSSK3

Gene set: spermatogenesis
The process of formation of spermatozoa, including spermatocytogenesis and spermiogenesis. (Gene Ontology, GO_0007283)
Link: http://amigo.geneontology.org/amigo/term/GO:0007283
